Gene set: GCN1L1
Species: Homo sapiens
Database: Harmonizome dataset Hub Proteins Protein-Protein Interactions
Description: GCN1 general control of amino-acid synthesis 1-like 1 (yeast).  (NCBI Entrez Gene Database, 10985)
Link: http://www.ncbi.nlm.nih.gov/gene/10985
Set type: hub protein
Association: protein-hub protein associations from aggregated protein-protein interaction data
Measurement: association by data aggregation

Genes (70):
- ABCC8 (ATP binding cassette subfamily C member 8)
- ABCF1 (ATP binding cassette subfamily F member 1)
- ADH1A (alcohol dehydrogenase 1A (class I), alpha polypeptide)
- AHSA1 (activator of HSP90 ATPase activity 1)
- ANKLE1 (ankyrin repeat and LEM domain containing 1)
- APEX2 (apurinic/apyrimidinic endodeoxyribonuclease 2)
- ARFIP2 (ARF interacting protein 2)
- ATP6V1B1 (ATPase H+ transporting V1 subunit B1)
- BTAF1 (B-TFIID TATA-box binding protein associated factor 1)
- BUB1B (BUB1 mitotic checkpoint serine/threonine kinase B)
- CA2 (carbonic anhydrase 2)
- CCR4 (C-C motif chemokine receptor 4)
- CCT4 (chaperonin containing TCP1 subunit 4)
- CLPB (ClpB family mitochondrial disaggregase)
- COG8 (component of oligomeric golgi complex 8)
- DKC1 (dyskerin pseudouridine synthase 1)
- DNAJC21 (DnaJ heat shock protein family (Hsp40) member C21)
- ECM1 (extracellular matrix protein 1)
- ECPAS (Ecm29 proteasome adaptor and scaffold)
- EDF1 (endothelial differentiation related factor 1)
- EIF2AK4 (eukaryotic translation initiation factor 2 alpha kinase 4)
- EXOC2 (exocyst complex component 2)
- EXOC6 (exocyst complex component 6)
- FA2H (fatty acid 2-hydroxylase)
- GGA2 (golgi associated, gamma adaptin ear containing, ARF binding protein 2)
- GLUD1 (glutamate dehydrogenase 1)
- GPT2 (glutamic--pyruvic transaminase 2)
- GTPBP4 (GTP binding protein 4)
- ICE2 (interactor of little elongation complex ELL subunit 2)
- IDH2 (isocitrate dehydrogenase (NADP(+)) 2)
- KDELR1 (KDEL endoplasmic reticulum protein retention receptor 1)
- LSP1 (lymphocyte specific protein 1)
- MAP2K2 (mitogen-activated protein kinase kinase 2)
- MBD5 (methyl-CpG binding domain protein 5)
- MCHR1 (melanin concentrating hormone receptor 1)
- MOB1A (MOB kinase activator 1A)
- MRPL22 (mitochondrial ribosomal protein L22)
- MSH3 (mutS homolog 3)
- MTREX (Mtr4 exosome RNA helicase)
- MYH11 (myosin heavy chain 11)
- NABP1 (nucleic acid binding protein 1)
- NOP58 (NOP58 ribonucleoprotein)
- NPR1 (natriuretic peptide receptor 1)
- NR4A2 (nuclear receptor subfamily 4 group A member 2)
- NUS1 (NUS1 dehydrodolichyl diphosphate synthase subunit)
- OLA1 (Obg like ATPase 1)
- PHB2 (prohibitin 2)
- PITX2 (paired like homeodomain 2)
- PMM1 (phosphomannomutase 1)
- PUM3 (pumilio RNA binding family member 3)
- RO60 (Ro60, Y RNA binding protein)
- RPLP0 (ribosomal protein lateral stalk subunit P0)
- RPS3 (ribosomal protein S3)
- RUVBL2 (RuvB like AAA ATPase 2)
- RYBP (RING1 and YY1 binding protein)
- SF3B1 (splicing factor 3b subunit 1)
- SHQ1 (SHQ1, H/ACA ribonucleoprotein assembly factor)
- SMC3 (structural maintenance of chromosomes 3)
- SMC5 (structural maintenance of chromosomes 5)
- SPSB1 (splA/ryanodine receptor domain and SOCS box containing 1)
- SRP68 (signal recognition particle 68)
- TPM2 (tropomyosin 2)
- TRIM21 (tripartite motif containing 21)
- TRIM24 (tripartite motif containing 24)
- UBE2J1 (ubiquitin conjugating enzyme E2 J1)
- USP7 (ubiquitin specific peptidase 7)
- UTP15 (UTP15 small subunit processome component)
- UTP23 (UTP23 small subunit processome component)
- XPO1 (exportin 1)
- ZNF410 (zinc finger protein 410)
